Organism: Mus musculus
Source: Gene Ontology annotations
Aspect: biological process
Evidence codes: IEA electronic annotation; ISO sequence orthology; ISS sequence or structural similarity

Genes annotated directly (1):
- Gpr183 (G protein-coupled receptor 183): involved in, ISS; IEA; ISO

Further genes annotated to more specific terms (1):
Ccr2

GO term: regulation of astrocyte chemotaxis
Any process that modulates the frequency, rate or extent of astrocyte chemotaxis.
Identifier: GO:2000458
Parent terms: is a regulation of chemotaxis; is a regulation of glial cell migration
Regulates: regulates astrocyte chemotaxis
Child terms with annotated genes: positive regulation of astrocyte chemotaxis (1)
